# RAD21L1 (RAD21 cohesin complex component like 1)

Organism: Homo sapiens
Source: ChIP-Atlas target genes
Method: ChIP-seq peaks within 1 kb of the transcription start site, averaged over public experiments; at most 1,000 genes are listed

Genes ranked by mean peak score (474):
EFHD1 SSBP1 ASB6 COMTD1 CCDC59 TPR ODR4 TPBGL TDRD7 RPL26 RSAD1 LSM11 FEM1A EIF3F MRPL34 MAFA ERCC4 PSMD6 ACBD4 ERLIN2 DHX8 TSSC4 FAM86B1 ANKRD53 LINGO1
NBN EIF1B POLR2J PSMD3 ANKRD36 HINT3 CCDC83 GINS4 GORASP2 TEX261 MED23 DTWD2 B3GLCT WDR38 DOP1A SNX19 ATMIN ANKRD18A GSTA4 DHRS13 SRGAP1 C1QBP TMEM230 LRIG2 B9D1
ASNSD1 ASDURF TCAF2 POLR1F CRYBG1 CEMIP TIMM22 ANKAR LRRC37A3 RBM17 PDIA6 LUC7L2 FMC1-LUC7L2 FMC1 WWOX CLPB SF3A3 RBM15B ALAD PRICKLE4 FRS3 TLCD1 CLUL1 CENPB CDC25B
ZNF3 CEP120 MRPL17 KHK POLQ BCAS4 NOB1 TMEM170A RHOT2 ANKRD36B TCTN3 SLC39A13 BIRC2 PDE4A GFM1 CCDC85A BCL6B PPARD DDX18 PHF7 BAP1 PLK2 VPS36 POLR2J2 USP17L5
USP17L30 USP17L29 USP17L28 USP17L27 USP17L26 USP17L25 USP17L24 BMP2 MRPL38 WDR18 VPS4A NAPA INTS1 TAS1R1 NOL9 MAFB LPIN3 CTSO CCDC110 RAB8A LRWD1 CARM1 ALKBH4 SOCS3 PDS5A
SAMD4B ELF5 ARHGAP22 RARS1 FAAP20 PRPF18 CDC20B STAM2 NDUFB6 GPR3 SNRPE FDXACB1 CFAP68 ALG5 ALDH7A1 SLC29A3 CGRRF1 PDGFRA NSFL1C MUC1 KRTAP5-5 RILP PIGO DDT XXYLT1
DNPH1 FBRS TIMCC COMMD2 RPS3A CFAP410 USF2 TEDC1 RELT METTL5 GRM4 EEF2K TAFA3 RRP1 PRKAB1 ATP5MC2 RBM19 POLR3A NTRK2 EGR1 NOL11 CENPS-CORT CENPS CD300LG SCNN1G
PIGH HLCS RAD52 PCBD2 TFEB INTS7 DTL ANKRD10 PPIB FOXD2 ALG10 PHAX CCR7 ANKRD36C AIPL1 RNF215 ADRM1 SCAND1 NDUFAB1 EXO1 CXXC1 RPS20 MYCN SCAF11 COG2
CNEP1R1 GRIK4 CIMIP5 ALOXE3 TRIM46 SRSF4 KRTCAP2 DUSP13B COPS8 TMC7 POMZP3 NMT2 HS1BP3 DNAH7 CNOT11 TUFM TLL2 SLC35B2 SH2B1 NDUFS7 MED4 REXO1 MCM10 EP400 STIM1
CIZ1 ZNHIT2 VTA1 SCRN2 PSD3 PMPCB NMBR MICOS13 HSD11B1L FIBP FASN PIGZ PCNA CDS2 RPS15 ROBO3 PRKCE PARK7 OXTR NDUFA6 MAN2C1 TRAPPC3 SAXO1 RRAGA PITPNM1
PFDN4 MLF2 ZGRF1 THEM6 OST4 OLFM2 MESP1 LARP7 C1QTNF6 ANKRD39 COL1A1 TK1 NSG2 BDH2 HBEGF FRA10AC1 DCLRE1B CCDC24 AP4B1 WRAP53 TP53 TMEM44 SPSB3 R3HCC1 PUS7L
SLC60A2 IRAK4 CDKN2B API5 OLFM1 PTPN18 CHMP7 CDK5RAP3 AP4E1 CST9 ARK2N ANKRD63 SOCS1 MAP7 MAP2 IBA57 GAD1 CLCF1 STEAP1 LPCAT4 PLXNA2 ABT1 THBS3 PRKAB2 KIFC1
FAM241B CREM CHD1L CBLL1 SUDS3 NUDT8 NPDC1 MRPL39 CAPN2 TOMM20L KPTN DNAJC22 TOR2A TMEM141 SRXN1 RPP14 PMP22 NUF2 HTD2 DNAJC11 BMP1 RPS19 NES TSLIG3C SELENOM
PDE5A OLFML3 CDK9 TOMM6 PDS5B MRPS31 C12orf57 YIPF3 UTP3 POLR1C KCNIP3 ASF1B NDUFV1 GFER KMT2B FBXO34 RHOC MRPS23 KAZALD1 ICE1 ERCC5 CRBN BCAR3 BAMBI TMEM41A
SLC12A9 PPP1CA PPARGC1A KIF22 DECR1 CHPF CDK11A AHCYL1 ZNF783 SSBP4 INKA2 DDX20 C19orf12 TMEM106C PCM1 NFKB2 ELAC2 TRAF6 RAG1 PDHX APIP USP2 TMEM82 SNX18 HERC5
FLVCR2 ZNF185 CXorf58 CPN2 AAAS UBR7 TM7SF3 SPATA20 IMPDH2 GON7 COXFA4L3 YARS2 PLK3 DUSP1 CDC7 RRP9 PARP3 HES6 EIF2D CTXN1 CNNM2 SPR RFK APBA1 THBS1
PNO1 LYPD6B LRFN2 SLC35B1 PPIL3 NIF3L1 MYCL MRPS34 EME2 VPS35L TOMM22 THG1L IPO13 ZNF839 TIPARP SARS2 MRPS12 BCL11B SLC31A2 NPAS1 FXN FRMD3 TLR5 PNKD AAMP
KLHL35 GDPD1 GAS2L1 ETFBKMT STYK1 SLC66A3 NDST2 ASCL5 OTUD3 CYP1B1 ZNF34 SUGCT MPLKIP INSYN2B RRS1 ZC3H10 RASGRP1 MYO7A HEBP2 CRNKL1 CFAP61 PHLDA1 PDGFRL KIF27 ABCB10
DIP2B CA2 ABCB8 ZCCHC4 STPG2 PPP1R3E ALG1L1P ZNF25 NOTCH2NLB SRD5A3 KATNBL1 IGSF10 CLU RMDN2 GSTO2 DCXR RAD51D H4C15 H4C14 TMEM184A BEND3 HECTD2 H2AX TGFA
